Organism: Mus musculus
Source: CellMarker 2.0
Tissue: Heart
Condition: normal

Marker genes (4):
- Crabp1 (cellular retinoic acid binding protein I): experiment (PMID 34739324)
- Efna1 (ephrin A1): experiment (PMID 34739324)
- Fgf8 (fibroblast growth factor 8): experiment (PMID 34739324)
- Nkx2-5 (NK2 homeobox 5): experiment (PMID 34739324)

Cell type: Epithelial cell, Heart
Cell Ontology: CL:0000066
Papers: OCT4-mediated inflammation induces cell reprogramming at the origin of cardiac valve development and calcification. Science advances 2021 (PMID 34739324)
